Transcription factor: ZNF383 (zinc finger protein 383)
Species: Homo sapiens
Database: TFLink, small-scale evidence

Targets (1):
- JUN (Jun proto-oncogene, AP-1 transcription factor subunit): inferred by curator [TRRUST]; PMID 15964543, 29087512
